Organism: Mus musculus
Source: miEAA, GO Annotations indirect mature

microRNAs (25):
- mmu-let-7b-5p
- mmu-miR-124-5p
- mmu-miR-139-5p
- mmu-miR-146a-3p
- mmu-miR-146a-5p
- mmu-miR-146b-5p
- mmu-miR-15a-5p
- mmu-miR-181a-5p
- mmu-miR-20a-5p
- mmu-miR-223-3p
- mmu-miR-24-3p
- mmu-miR-30e-5p
- mmu-miR-324-3p
- mmu-miR-344f-5p
- mmu-miR-34a-3p
- mmu-miR-34a-5p
- mmu-miR-34b-5p
- mmu-miR-34c-5p
- mmu-miR-380-3p
- mmu-miR-425-5p
- mmu-miR-470-5p
- mmu-miR-667-3p
- mmu-miR-677-5p
- mmu-miR-758-3p
- mmu-miR-9-5p

microRNA set: negative regulation of calcium ion-dependent exocytosis (GO:0045955)
